CDP-diacylglycerol biosynthetic process
Caenorhabditis elegans, Gene Ontology annotations

The chemical reactions and pathways resulting in the formation of CDP-diacylglycerol, CDP-1,2-diacylglycerol, a substance composed of diacylglycerol in glycosidic linkage with cytidine diphosphate.

Identifier: GO:0016024
Synonyms: CDP-diacylglycerol anabolism; CDP-diacylglycerol biosynthesis; CDP-diacylglycerol formation; CDP-diacylglycerol synthesis
Parent terms: is a CDP-diacylglycerol metabolic process; is a glycerophospholipid biosynthetic process
Aspect: biological process
Evidence codes: IBA biological aspect of ancestor; IEA electronic annotation

Genes annotated directly (2):
- Y71F9B.2 (Phosphatidate cytidylyltransferase, mitochondrial): involved in, IBA; IEA
- cdgs-1 (Phosphatidate cytidylyltransferase): involved in, IBA; IEA

Genes annotated directly: involved in, IEA (4):
acl-2, acl-6, acl-12, acl-1
